# monoatomic anion transport

Organism: Rattus norvegicus
Source: Gene Ontology annotations
Aspect: biological process
Evidence codes: IDA direct assay; IEA electronic annotation; IMP mutant phenotype; ISO sequence orthology; ISS sequence or structural similarity; TAS traceable author statement

The directed movement of a monoatomic anion, into, out of or within a cell, or between cells, by means of some agent such as a transporter or pore. Monatomic anions (also called simple anions) are negatively charged ions consisting of exactly one atom.

Genes annotated directly (12):
- Fxyd1 (FXYD domain-containing ion transport regulator 1): involved in, IMP PMID:11336802
- Glra1 (glycine receptor, alpha 1): involved in, IDA PMID:12223345
- Kcnn4 (potassium calcium-activated channel subfamily N member 4): involved in, IDA PMID:20616305
- Lrrc8a (leucine rich repeat containing 8 VRAC subunit A): involved in, ISS; IEA; ISO
- Slc22a6 (solute carrier family 22 member 6): acts upstream of or within, ISO
- Slc26a7 (solute carrier family 26 member 7): acts upstream of or within, ISO
- Slc26a9 (solute carrier family 26 member 9): involved in, IEA; ISO
- Slc4a5 (solute carrier family 4 member 5): involved in, TAS PMID:15151908; IEA
- Slc4a9 (solute carrier family 4 member 9): involved in, IDA PMID:12225984; IEA
- Slco1a4 (solute carrier organic anion transporter family, member 1a4): acts upstream of or within, ISO
- Vdac1 (voltage-dependent anion channel 1): involved in, ISO
- Vdac2 (voltage-dependent anion channel 2): involved in, ISS; ISO

Genes annotated directly: involved in, IEA (8):
- Slc4a1 (solute carrier family 4 member 1 (Diego blood group))
- Slc4a10 (solute carrier family 4 member 10)
- Slc4a11 (solute carrier family 4 member 11)
- Slc4a2 (solute carrier family 4 member 2)
- Slc4a3 (solute carrier family 4 member 3)
- Slc4a4 (solute carrier family 4 member 4)
- Slc4a7 (solute carrier family 4 member 7)
- Slc4a8 (solute carrier family 4 member 8)

Further genes annotated to more specific terms (134):
Slc17a8 Ano8 Lrrc8c Slc1a1 Gabrd Slc5a6 Clic1 Gabra3 Slc12a2 Ttyh1 Ano2 Gabrg3 Gabrg2 Slc12a6 Best1 Slc26a4 Glra4 Ucp2 Lrrc8d Slc12a4 Slc26a1 Clcn1 Kcnk2 Ano4 Slc25a27
Gabrg1 Mcoln3 Slc17a7 Chgb Lrrc8b Abcc3 Slc26a10 Gabrr3 Slc12a5 Gabrb3 Gabra5 Slc26a3 Gabra6 Slc19a1 Clic3 Gabrp Ano7 Clcnka Slc26a5 Slc1a3 Slc5a8 Clic4 Clic5 Gabrr2 Clca5
Gabra4 Mfsd8 P2ry4 Slc6a14 Clca4l Slc12a3 Ano10 Slc1a2 Ttyh3 Slc12a8 Clca4 Slc6a1 Slc12a1 Wnk4 Kcnk1 Glra3 Kcne2 Clcn4 Slc12a7 Ano9 Clcn2 Mcoln1 Vdac3 Slc26a2 Clcc1
Bsnd Slc5a5 Slc25a14 Slc1a6 Slc6a2 Slc1a4 Slc1a7 Slc13a1 Gabra1 Best2 Clca2 Slc26a11 Ano5 Glrb Slc39a14 Cftr Gabre Clcn5 Gabrr1 Oca2 Gabrq Clns1a Tg Ano1 Clcnkb
Ttyh2 Slc26a8 P2rx5 Gabrb1 Panx1 Gabra2 Pacc1 Pcyox1 Tspo Gabrb2 Slc12a9 AABR07051831.1 Lrrc8e Tmem87a Slc17a3 Slc17a6 Ostm1 Best3 Best4 Clcn7 Slc26a6 Clcn3 Casr Kcnq1 Glra2
P2ry6 Clca1 Ano6 Clic2 Clcn6 Tmc4 Gphra Aqp6 Clic6

Identifier: GO:0006820
Parent terms: is a monoatomic ion transport
Child terms with annotated genes: chloride transport (120); iodide transport (10); monoatomic anion transmembrane transport (139)
